# transferrin transport

Organism: Homo sapiens
Source: miEAA, miRPathDB GO Biological process mature

microRNAs (9):
- hsa-miR-1-3p
- hsa-miR-130a-3p
- hsa-miR-130b-3p
- hsa-miR-301a-3p
- hsa-miR-301b-3p
- hsa-miR-3666
- hsa-miR-4295
- hsa-miR-454-3p
- hsa-miR-4761-3p
